# Tinea of perianal region

Organism: Homo sapiens
Source: DisGeNET, all sources
Class: Disease or Syndrome

Score below 0.1, mostly text-mined (6):
COX8A DEFB4A DEFB104A MIR155 DEFB104B DEFB4B

UMLS: C0040253
